Organism: Homo sapiens
Source: miEAA, GO Annotations indirect mature

microRNAs (356):
hsa-let-7a-5p, hsa-let-7b-5p, hsa-let-7c-5p, hsa-let-7d-5p, hsa-let-7e-5p, hsa-let-7f-5p, hsa-let-7g-5p, hsa-let-7i-5p, hsa-miR-106b-5p, hsa-miR-10a-5p, hsa-miR-1178-3p, hsa-miR-1180-3p, hsa-miR-1207-5p, hsa-miR-122-5p, hsa-miR-1226-5p, hsa-miR-1228-5p, hsa-miR-1229-3p, hsa-miR-1236-3p, hsa-miR-1237-5p, hsa-miR-124-3p, hsa-miR-1244, hsa-miR-1245a, hsa-miR-1251-3p, hsa-miR-1253, hsa-miR-1257,
hsa-miR-125a-5p, hsa-miR-125b-5p, hsa-miR-1273h-5p, hsa-miR-128-3p, hsa-miR-1285-3p, hsa-miR-129-5p, hsa-miR-1294, hsa-miR-1298-3p, hsa-miR-130a-3p, hsa-miR-130b-3p, hsa-miR-1321, hsa-miR-1323, hsa-miR-133a-3p, hsa-miR-1343-5p, hsa-miR-136-5p, hsa-miR-142-3p, hsa-miR-144-3p, hsa-miR-146b-3p, hsa-miR-1471, hsa-miR-148a-3p, hsa-miR-149-3p, hsa-miR-149-5p, hsa-miR-150-5p, hsa-miR-15a-5p, hsa-miR-16-5p,
hsa-miR-1827, hsa-miR-183-5p, hsa-miR-184, hsa-miR-185-3p, hsa-miR-186-5p, hsa-miR-18a-5p, hsa-miR-190a-5p, hsa-miR-190b-5p, hsa-miR-1914-3p, hsa-miR-1915-3p, hsa-miR-192-5p, hsa-miR-193b-3p, hsa-miR-196a-5p, hsa-miR-196b-5p, hsa-miR-1976, hsa-miR-199a-5p, hsa-miR-19a-3p, hsa-miR-19b-3p, hsa-miR-200b-3p, hsa-miR-200c-3p, hsa-miR-202-3p, hsa-miR-204-3p, hsa-miR-204-5p, hsa-miR-205-5p, hsa-miR-20a-5p,
hsa-miR-2115-5p, hsa-miR-2116-3p, hsa-miR-215-5p, hsa-miR-219b-3p, hsa-miR-222-3p, hsa-miR-2467-5p, hsa-miR-25-3p, hsa-miR-25-5p, hsa-miR-26b-5p, hsa-miR-299-5p, hsa-miR-301a-3p, hsa-miR-301b-3p, hsa-miR-302f, hsa-miR-30a-5p, hsa-miR-30b-3p, hsa-miR-31-5p, hsa-miR-3117-5p, hsa-miR-3126-3p, hsa-miR-3126-5p, hsa-miR-3144-5p, hsa-miR-3148, hsa-miR-3151-5p, hsa-miR-3157-3p, hsa-miR-3157-5p, hsa-miR-3165,
hsa-miR-3173-5p, hsa-miR-3174, hsa-miR-3175, hsa-miR-3179, hsa-miR-3184-5p, hsa-miR-3185, hsa-miR-3187-5p, hsa-miR-3191-3p, hsa-miR-3192-5p, hsa-miR-32-5p, hsa-miR-326, hsa-miR-328-3p, hsa-miR-329-3p, hsa-miR-330-5p, hsa-miR-331-3p, hsa-miR-335-5p, hsa-miR-338-3p, hsa-miR-345-3p, hsa-miR-34a-5p, hsa-miR-362-3p, hsa-miR-3622b-5p, hsa-miR-363-3p, hsa-miR-363-5p, hsa-miR-3660, hsa-miR-3666,
hsa-miR-367-3p, hsa-miR-3677-5p, hsa-miR-3689a-3p, hsa-miR-3689b-3p, hsa-miR-3689c, hsa-miR-3689d, hsa-miR-3691-5p, hsa-miR-374a-5p, hsa-miR-376a-3p, hsa-miR-376a-5p, hsa-miR-378g, hsa-miR-3917, hsa-miR-3922-5p, hsa-miR-3934-3p, hsa-miR-3941, hsa-miR-409-3p, hsa-miR-423-5p, hsa-miR-4268, hsa-miR-4272, hsa-miR-4281, hsa-miR-4294, hsa-miR-4295, hsa-miR-4300, hsa-miR-4312, hsa-miR-4314,
hsa-miR-4319, hsa-miR-4327, hsa-miR-4424, hsa-miR-4433b-3p, hsa-miR-4433b-5p, hsa-miR-4434, hsa-miR-4435, hsa-miR-4447, hsa-miR-4448, hsa-miR-4449, hsa-miR-4458, hsa-miR-4472, hsa-miR-4486, hsa-miR-4488, hsa-miR-4489, hsa-miR-4492, hsa-miR-4497, hsa-miR-4498, hsa-miR-4500, hsa-miR-4505, hsa-miR-450b-3p, hsa-miR-4510, hsa-miR-4516, hsa-miR-4524a-3p, hsa-miR-4526,
hsa-miR-4530, hsa-miR-4534, hsa-miR-4536-5p, hsa-miR-454-3p, hsa-miR-4633-3p, hsa-miR-4639-3p, hsa-miR-4646-3p, hsa-miR-4646-5p, hsa-miR-4649-5p, hsa-miR-4652-5p, hsa-miR-4668-5p, hsa-miR-4677-3p, hsa-miR-4690-5p, hsa-miR-4691-3p, hsa-miR-4693-3p, hsa-miR-4696, hsa-miR-4697-5p, hsa-miR-4713-3p, hsa-miR-4713-5p, hsa-miR-4716-3p, hsa-miR-4722-3p, hsa-miR-4722-5p, hsa-miR-4725-5p, hsa-miR-4728-5p, hsa-miR-4732-3p,
hsa-miR-4736, hsa-miR-4739, hsa-miR-4746-5p, hsa-miR-4756-5p, hsa-miR-4760-5p, hsa-miR-4763-3p, hsa-miR-4764-5p, hsa-miR-4766-5p, hsa-miR-4768-3p, hsa-miR-4768-5p, hsa-miR-4779, hsa-miR-4783-3p, hsa-miR-4793-3p, hsa-miR-4795-5p, hsa-miR-4797-5p, hsa-miR-493-5p, hsa-miR-5001-5p, hsa-miR-508-5p, hsa-miR-5189-5p, hsa-miR-5193, hsa-miR-5194, hsa-miR-532-3p, hsa-miR-542-3p, hsa-miR-544a, hsa-miR-548o-3p,
hsa-miR-5589-3p, hsa-miR-5591-5p, hsa-miR-5681a, hsa-miR-5683, hsa-miR-5703, hsa-miR-574-5p, hsa-miR-5787, hsa-miR-603, hsa-miR-604, hsa-miR-6073, hsa-miR-6085, hsa-miR-612, hsa-miR-6127, hsa-miR-6129, hsa-miR-6130, hsa-miR-6133, hsa-miR-6134, hsa-miR-615-3p, hsa-miR-615-5p, hsa-miR-6165, hsa-miR-619-5p, hsa-miR-625-5p, hsa-miR-638, hsa-miR-647, hsa-miR-6500-5p,
hsa-miR-6506-5p, hsa-miR-651-3p, hsa-miR-6510-5p, hsa-miR-6515-3p, hsa-miR-658, hsa-miR-660-3p, hsa-miR-661, hsa-miR-664b-5p, hsa-miR-670-5p, hsa-miR-6719-3p, hsa-miR-6726-5p, hsa-miR-6727-3p, hsa-miR-6728-3p, hsa-miR-6729-5p, hsa-miR-6730-3p, hsa-miR-6731-5p, hsa-miR-6734-5p, hsa-miR-6738-5p, hsa-miR-6742-5p, hsa-miR-6745, hsa-miR-6746-5p, hsa-miR-6747-3p, hsa-miR-6748-5p, hsa-miR-6755-3p, hsa-miR-6756-5p,
hsa-miR-6757-5p, hsa-miR-6758-3p, hsa-miR-6764-5p, hsa-miR-6766-5p, hsa-miR-6770-5p, hsa-miR-6772-3p, hsa-miR-6779-5p, hsa-miR-6780a-3p, hsa-miR-6780a-5p, hsa-miR-6783-5p, hsa-miR-6785-5p, hsa-miR-6794-3p, hsa-miR-6794-5p, hsa-miR-6795-3p, hsa-miR-6796-5p, hsa-miR-6798-5p, hsa-miR-6799-3p, hsa-miR-6799-5p, hsa-miR-6800-5p, hsa-miR-6802-5p, hsa-miR-6808-5p, hsa-miR-6810-5p, hsa-miR-6813-5p, hsa-miR-6814-5p, hsa-miR-6817-3p,
hsa-miR-6818-5p, hsa-miR-6822-3p, hsa-miR-6824-5p, hsa-miR-6826-3p, hsa-miR-6830-5p, hsa-miR-6833-3p, hsa-miR-6834-5p, hsa-miR-6846-5p, hsa-miR-6848-5p, hsa-miR-6849-3p, hsa-miR-6851-5p, hsa-miR-6860, hsa-miR-6864-5p, hsa-miR-6873-3p, hsa-miR-6874-5p, hsa-miR-6875-5p, hsa-miR-6880-5p, hsa-miR-6881-3p, hsa-miR-6883-5p, hsa-miR-6887-3p, hsa-miR-6893-5p, hsa-miR-6895-3p, hsa-miR-7106-5p, hsa-miR-7110-3p, hsa-miR-7111-3p,
hsa-miR-7113-3p, hsa-miR-7113-5p, hsa-miR-7150, hsa-miR-7515, hsa-miR-762, hsa-miR-765, hsa-miR-766-3p, hsa-miR-769-3p, hsa-miR-7703, hsa-miR-7851-3p, hsa-miR-7852-3p, hsa-miR-7976, hsa-miR-8061, hsa-miR-8065, hsa-miR-8079, hsa-miR-8085, hsa-miR-8485, hsa-miR-874-3p, hsa-miR-877-3p, hsa-miR-920, hsa-miR-921, hsa-miR-92a-2-5p, hsa-miR-92a-3p, hsa-miR-92b-3p, hsa-miR-93-3p,
hsa-miR-93-5p, hsa-miR-939-3p, hsa-miR-939-5p, hsa-miR-940, hsa-miR-9500, hsa-miR-98-5p

microRNA set: positive regulation of early endosome to late endosome transport (GO:2000643)
